Organism: Mus musculus
Source: MSigDB 2026.2.Mm, Mammalian Phenotype Ontology

Members (9):
- En1 (engrailed 1)
- Nr6a1 (nuclear receptor subfamily 6, group A, member 1)
- Nrp2 (neuropilin 2)
- Otx2 (orthodenticle homeobox 2)
- Phox2a (paired-like homeobox 2a)
- Psph (phosphoserine phosphatase)
- Sema3f (sema domain, immunoglobulin domain (Ig), short basic domain, secreted, (semaphorin) 3F)
- Tubb3 (tubulin, beta 3 class III)
- Unc5c (unc-5 netrin receptor C)

Set: MP_ABNORMAL_TROCHLEAR_NERVE_MORPHOLOGY
any structural anomaly of the fourth cranial nerve, which normally carries the motor innervation of the superior oblique muscles of the eye
Exact source: MP:0001063
